Organism: Mus musculus
Source: miEAA, miRTarBase mature

microRNAs (3):
- mmu-let-7b-5p
- mmu-miR-297a-5p
- mmu-miR-425-5p

microRNA set: Zscan22
